Osteoprogenitor cell, Bone marrow
Mus musculus, CellMarker 2.0

Cell Ontology: CL:0007010
Papers: Single cell transcriptomics identifies a unique adipose lineage cell population that regulates bone marrow environment. eLife 2020 (PMID 32286228)
Tissue: Bone marrow
Condition: normal

Marker genes (1):
- αSMA: experiment (PMID 32286228)
